GO term: regulation of organ growth
Species: Drosophila melanogaster
Database: Gene Ontology annotations
Description: Any process that modulates the frequency, rate or extent of growth of an organ of an organism.
Identifier: GO:0046620
Parent terms: is a regulation of developmental growth; is a regulation of multicellular organismal process
Regulates: regulates organ growth
Child terms with annotated genes: negative regulation of organ growth (19); positive regulation of organ growth (13)
Aspect: biological process
Evidence codes: IBA biological aspect of ancestor; IMP mutant phenotype; TAS traceable author statement

Genes annotated directly (9):
- foxo (forkhead box, sub-group O): acts upstream of negative effect, IMP PMID:25421296
- hid (head involution defective): involved in, IMP PMID:15066286
- Ilp2 (Insulin-like peptide 2): involved in, IMP PMID:11250149
- InR (Insulin-like receptor): involved in, IMP PMID:16086608
- Myc (Myc): involved in, IMP PMID:15066286
- Nos (Nitric oxide synthase): involved in, TAS PMID:10556972
- p53 (p53): involved in, IMP PMID:21179433
- usp (ultraspiracle): involved in, IMP PMID:25421296
- wts (warts): involved in, IBA

Further genes annotated to more specific terms (29):
Akt bchs CG10508 chico cic crb ex ft gig Git Hipk Hsc70-3 Ire1 kibra kis Mer mnb Pdk1 Pi3K92E Pten Ptp61F Rox8 RtGEF sav Tao
Tsc1 wap Xbp1 Zyx
